Organism: Homo sapiens
Source: Enrichr library lncHUB lncRNA Co-Expression
Set type: genes whose expression correlates most with the named gene across public RNA-seq samples
Resource: https://amp.pharm.mssm.edu/lnchub/

Genes (100):
ADAM11, SRGAP2C, STEAP1B, MC2R, MC1R, NCKAP5L, C1orf216, MINAR1, MMP14, SOAT1, CTHRC1, CYP11A1, P3H1, LGALS1, SNCA, TP53TG3B, FGD1, TP53TG3E, KLF14, JAZF1, CERCAM, TCEAL9, RCN3, OLFML2B, MAMSTR,
PLBD2, CEP295NL, TP53TG3F, GPX7, FKBP10, CYP17A1, TUBB4A, STAR, ABCD1, COPS8, TWIST1, ATP2B3, TIMP2, PCOLCE, PSEN2, TRIM62, FDXR, E2F6, KIAA1549L, TP53TG3D, SH3PXD2B, OPN1SW, SCARB1, GRAMD1B, CHSY3,
TP53TG3, TRPV2, SLC45A2, PMEL, EXTL2, STXBP1, NR5A1, P3H3, ZNF275, WHRN, CD276, TP53TG3C, IHO1, CDK2, PPP3R1, COL6A2, TMEM201, GDF11, FMN1, QPCT, MGARP, LONP1, MMP17, FBXL7, GPX8,
ARHGEF11, P4HA3, CHSY1, PRKACA, ENTHD1, ANXA5, SH3BP5, CYP21A2, SPMAP2L, CALU, FKBP7, PRAME, RNF144A, ADAM12, ENTREP3, COL6A1, MGAT5B, ADAMTS7, ELK1, CYTH3, SERPINH1, SRGAP2, CIMIP2B, ZNF280B, C2CD2

Gene set: RNF144A-AS1
